Relations of Homo sapiens PBDC1 in MSigDB transcription factor motif sets, through Pathway Commons

PBDC1 has its expression controlled by CEBPA; CEBPB; IRF1.